Organism: Xenopus tropicalis
Source: Gene Ontology annotations
Aspect: molecular function
Evidence codes: IBA biological aspect of ancestor; IEA electronic annotation

Genes annotated directly (2):
- exd2: enables, IEA; IBA
- trir (telomerase RNA component interacting RNase): enables, IEA; IBA

Genes annotated directly: enables, IEA (7):
aplf, exd1, exd3, exosc10, nme7, trex2, wrn

Further genes annotated to more specific terms (28):
polg, pnpt1, rad9b, apex2, tatdn1, pan2, dis3, cnot6l, eri1, pold1, rad9a, isg20l2, dis3l, apex1, rexo2, toe1, mre11, dis3l2, noct, meiob, LOC116407079, eri2, eri3, pole, usb1,
cnot8, parn, cnot7

GO term: 3'-5' exonuclease activity
Catalysis of the hydrolysis of ester linkages within nucleic acids by removing nucleotide residues from the 3' end.
Identifier: GO:0008408
Synonyms: 3'-5'-exonuclease activity
Parent terms: is a exonuclease activity
Child terms with annotated genes: 3'-5'-RNA exonuclease activity (19); 3'-5'-DNA exonuclease activity (13)
